microRNA set: C11orf68
Species: Homo sapiens
Database: miEAA, miRTarBase mature

microRNAs (2):
- hsa-miR-20a-5p
- hsa-miR-23b-3p
